visceral heterotaxy 12
Rattus norvegicus, Alliance of Genome Resources disease annotations

A visceral heterotaxy that is characterized by defects in the asymmetric positioning of visceral organs across the left-right axis, known as laterality defects and that has material basis in homozygous or compound heterozygous mutation in the CIROP gene on chromosome 14q11.

Identifier: DOID:0051026
Synonyms: HTX12; Visceral Heterotaxy 12, Autosomal
Parent terms: is a autosomal recessive disease; is a Visceroatrial Heterotaxy, Autosomal Recessive
Evidence codes: IEA electronic annotation

Associated genes (1):
- Cirop (ciliated left-right organizer metallopeptidase): implicated via orthology, IEA based on CIROP (Hsa)
